GO0000050 urea cycle
Mus musculus, miEAA, miRWalk GO mature

microRNAs (10):
mmu-miR-124-3p, mmu-miR-127-5p, mmu-miR-22-3p, mmu-miR-29b-1-5p, mmu-miR-382-3p, mmu-miR-411-3p, mmu-miR-470-5p, mmu-miR-501-3p, mmu-miR-669b-5p, mmu-miR-676-3p
